# GOBP_7_METHYLGUANOSINE_MRNA_CAPPING

Organism: Mus musculus
Source: MSigDB 2026.2.Mm, GO biological process

7-methylguanosine mRNA capping

Members (6):
- Cmtr1 (cap methyltransferase 1)
- Cmtr2 (cap methyltransferase 2)
- Ncbp1 (nuclear cap binding protein subunit 1)
- Ramac (RNA guanine-7 methyltransferase activating subunit)
- Rngtt (RNA guanylyltransferase and 5'-phosphatase)
- Rnmt (RNA (guanine-7-) methyltransferase)

Exact source: GO:0006370
